GO term: membrane protein ectodomain proteolysis
Species: Xenopus tropicalis
Database: Gene Ontology annotations
Description: The proteolytic cleavage of transmembrane proteins and release of their ectodomain (extracellular domain).
Identifier: GO:0006509
Synonyms: ectodomain cleavage
Parent terms: is a membrane protein proteolysis
Aspect: biological process
Evidence codes: IBA biological aspect of ancestor; IEA electronic annotation; ISS sequence or structural similarity

Genes annotated directly (2):
- psen1 (presenilin 1): acts upstream of or within, ISS | involved in, IBA
- adam17 (ADAM metallopeptidase domain 17): acts upstream of or within, IEA | involved in, IBA

Genes annotated directly: involved in, IBA (6):
- adam10 (ADAM metallopeptidase domain 10)
- LOC100491788 (metalloproteinase ADAM10-like)
- adam19 (ADAM metallopeptidase domain 19)
- bace1 (beta-site APP-cleaving enzyme 1)
- psen2 (presenilin 2)
- bace2 (beta-secretase 2)
